Set: HIRA
Species: Homo sapiens
Database: Harmonizome dataset Pathway Commons Protein-Protein Interactions
Description: histone cell cycle regulator. This gene encodes a histone chaperone that preferentially places the variant histone H3.3 in nucleosomes. Orthologs of this gene in yeast, flies, and plants are necessary for the formation of transcriptionally silent heterochomatin. This gene plays an important role in the formation of the senescence-associated heterochromatin foci. These foci likely mediate the irreversible cell cycle changes that occur in senescent cells. It is considered the primary candidate gene in some haploinsufficiency syndromes such as DiGeorge syndrome, and insufficient production of the gene may disrupt normal embryonic development. [provided by RefSeq, Jul 2008] (NCBI Entrez Gene Database, 7290)
Link: http://www.ncbi.nlm.nih.gov/gene/7290
Set type: interacting protein
Association: protein-protein associations from low-throughput or high-throughput protein-protein interaction data
Measurement: association by data aggregation

Genes (1068):
ABCA1, ABCA9, ABCB1, ABCF1, ABCF3, ABRA, ACACA, ACACB, ACIN1, ACTB, ACTC1, ACTL6A, ACTR1A, ACTR2, ADAMTS20, ADGRV1, ADNP, AFG2A, AFG2B, AGK, AGPAT1, AHNAK, AHNAK2, AIFM2, AIMP2,
AJAP1, AKAP8, ALPK3, ANAPC1, ANAPC2, ANAPC7, ANLN, ANXA11, ANXA7, AP1B1, AP3B1, AP4B1, APBB1IP, APC, API5, AQR, ARAP1, ARCN1, ARF4, ARF5, ARFGAP1, ARFGEF2, ARFIP1, ARG1, ARGLU1,
ARHGEF1, ARHGEF17, ARHGEF2, ARID1A, ARID4B, ARID5B, ASF1A, ASF1B, ATM, ATP5F1C, ATP5PO, ATP6V1D, ATR, ATRX, AURKA, AURKB, AXIN1, BABAM1, BACH1, BAHCC1, BANF1, BAZ1A, BBS9, BCAS2, BCL7C,
BCLAF1, BICRA, BID, BLM, BPTF, BRD10, BRD2, BRD4, BRD7, BRD8, BRIX1, BRWD1, BTAF1, BUB1, BUB1B, BUB3, BZW1, BZW2, C4A, CABIN1, CACNA1G, CALCOCO2, CALD1, CAMSAP2, CAMSAP3,
CAND1, CAPG, CAPZA1, CARD10, CAVIN3, CBFB, CCDC77, CCM2L, CCNA2, CCNB1, CCNT1, CCT2, CCT3, CCT4, CCT5, CCT6A, CCT7, CCT8, CDC14A, CDC16, CDC20, CDC23, CDC26, CDC27, CDC42EP1,
CDC5L, CDC73, CDK1, CDK12, CDK17, CDK2, CDK3, CDK5RAP2, CDK9, CDKN2AIP, CDV3, CELF1, CELF2, CENPV, CEP170, CEP55, CFAP91, CFL1, CHAF1B, CHD1L, CHD3, CHD4, CHD7, CHD8, CHEK1,
CHERP, CKAP4, CKAP5, CLASP1, CLASP2, CLEC11A, CLINT1, CLP1, CLSTN1, CNOT1, CNOT10, CNOT11, CNOT12, CNOT3, CNOT4, CNTN5, COPA, COPB1, COPB2, COPG1, COPG2, COPS3, COPS5, COPS6, CPNE3,
CPSF1, CPSF2, CPSF3, CPSF4, CPSF7, CROCC, CSE1L, CSF1, CSK, CSMD2, CSNK1A1, CSNK1D, CSNK1E, CSTF3, CTBP1, CTNNA1, CTNNB1, CTNND1, CTR9, CTTN, CUL1, CUL3, CWC15, CYBA, CYP2U1,
DACT1, DAXX, DCTN1, DCTN2, DDB1, DDX1, DDX17, DDX19A, DDX19B, DDX21, DDX23, DDX24, DDX39A, DDX39B, DDX3X, DDX41, DDX42, DDX46, DDX47, DDX5, DDX51, DDX6, DENND3, DENND6B, DEPDC7,
DHX15, DHX58, DHX8, DHX9, DIAPH1, DIAPH3, DIDO1, DIP2B, DIRAS2, DMAP1, DNAH8, DNAJA1, DNAJA2, DNAJB12, DNAJC13, DNM1L, DNM2, DOCK1, DOCK2, DOCK5, DOCK8, DPF2, DPM1, DRG1, DSP,
DTYMK, DUSP15, DYNC1H1, DYNC1LI1, DYNC1LI2, DYNLL2, DYNLRB1, EBNA1BP2, ECT2, EDC4, EEF1A1, EEFSEC, EFTUD2, EHD1, EHD4, EHHADH, EHMT1, EIF2B4, EIF2D, EIF2S1, EIF2S2, EIF2S3, EIF3B, EIF3E, EIF3G,
EIF3H, EIF3I, EIF3L, EIF4A1, EIF4A2, EIF4A3, EIF4G2, EIF5B, ELAVL1, ELF2, ELFN1, ELP1, ENAH, ENKD1, EP400, EPB41L3, EPC1, EPPK1, EPS8L2, ERAL1, ERBIN, ERCC1, ERCC6L, ERI2, ERP44,
ETF1, ETV3, ETV6, EWSR1, EXOC1, EXOC2, EXOC3, EXOC4, EXOC5, EXOC7, EXOSC1, EXOSC10, EXOSC6, FAF1, FAF2, FAM110B, FAM117B, FANCD2, FANCI, FANCM, FASN, FASTKD1, FEN1, FERMT1, FERMT3,
FHOD1, FIP1L1, FLII, FLNA, FN1, FOSL2, FOXC2, FRG1, FRMD6, FRMPD4, FUBP1, FUS, FYTTD1, FZD10, FZR1, G3BP2, GABRR1, GAPDH, GATAD2A, GATAD2B, GCN1, GEMIN4, GEMIN5, GEMIN6, GFPT1,
GIPC1, GMPS, GNA14, GNAS, GNB3, GOLGB1, GPR158, GPS2, GRIA4, GSDME, GSK3B, GSPT1, GTF2I, GTF3C1, GTF3C2, GTF3C3, GTF3C4, GTF3C5, GTPBP1, GTPBP4, GULP1, H1-1, H1-4, H2AC4, H2AZ1,
H2BC12, H2BC14, H2BC21, H2BC5, H3-3A, H3C15, H4C6, HADHB, HAUS7, HBS1L, HCFC2, HDAC1, HDAC2, HDLBP, HELLS, HERC1, HIC2, HIP1R, HIRIP3, HK1, HLTF, HMMR, HNRNPA0, HNRNPA1, HNRNPA2B1,
HNRNPA3, HNRNPAB, HNRNPC, HNRNPD, HNRNPF, HNRNPH1, HNRNPK, HNRNPM, HNRNPR, HNRNPU, HNRNPUL1, HOXA10, HOXB5, HSD17B4, HSP90AA1, HSP90AB1, HSP90B1, HSPA12A, HSPA1B, HSPA5, HSPA6, HSPA8, HSPB1, HSPD1, HTATSF1,
HUWE1, IGF2BP2, IK, IL16, IL1B, ILF2, ILF3, ILK, IMMT, INSM1, INTS1, INTS12, INTS13, INTS3, INTS6, INTS8, IPO5, IPO7, IPO9, IQCB1, IQGAP1, IQGAP3, ITGAL, ITPK1, JUN,
KALRN, KANK2, KANSL1, KARS1, KCNG3, KDM1A, KHDRBS1, KIAA0319, KIF11, KIF12, KIF20B, KIF21A, KIF27, KIF2C, KIF4A, KIFBP, KLF10, KLHL40, KMT2A, KMT2D, KNL1, KPNA1, KPNA2, KPNB1, KTI12,
LAGE3, LARS1, LAS1L, LBX2, LCN12, LDLRAP1, LENG9, LGALS1, LGALS7B, LIMS1, LMNA, LMNB1, LMO7, LOX, LRP1B, LRRC1, LRRC40, LRRC47, LRRFIP2, LRWD1, LUC7L2, LUZP1, MACF1, MAD1L1, MAGEB10,
MAGED2, MAGEE2, MAGI1, MAGOH, MAP1A, MAP2, MAP2K2, MAP2K3, MAP2K4, MAP2K7, MAP3K1, MAP3K5, MAP3K7, MAP7, MAP7D1, MARK2, MAST4, MATN4, MATR3, MAX, MBD3, MCF2L2, MCM4, MCTP2, MDN1,
MED12, MED12L, MED16, MED4, MEF2D, MELK, METTL13, MFHAS1, MIB1, MIDEAS, MLH1, MLKL, MORF4L1, MORF4L2, MPP2, MRE11, MRGBP, MRPL14, MRTFA, MSH2, MSH6, MTA2, MTA3, MTREX, MTRF1,
MUC3A, MUC5AC, MVP, MYBBP1A, MYC, MYH2, MYH9, MYO15B, MYO18A, MYO1D, NACC1, NAIP, NARF, NAT10, NAV3, NBN, NCAPD2, NCAPG, NCAPH, NCOR1, NCOR2, NDC80, NELFB, NELFCD, NF1,
NFIC, NFIL3, NFKB2, NFU1, NIBAN2, NIPBL, NOL8, NOLC1, NOMO2, NONO, NPC1L1, NPM1, NPR1, NPTX2, NR2C2, NR2F2, NR2F6, NRDC, NRG1, NSF, NSUN5, NUCLEOLIN, NUDC, NUDT21, NUF2,
NUP107, NUP153, NUP155, NUP37, NUP93, NUP98, OBSCN, OGT, OLA1, OPHN1, ORC2, ORC3, OTUD4, OXSR1, PABPC1, PABPN1, PADI2, PAK1, PAK4, PALD1, PARP1, PARP4, PARVA, PARVB, PAX7,
PAXIP1, PBRM1, PCBP1, PCBP2, PCF11, PCM1, PCMTD2, PCNT, PDCD6IP, PDCD7, PDHA2, PDLIM4, PDLIM7, PDS5B, PELO, PELP1, PFDN2, PFKM, PFKP, PGD, PHF20, PHF5A, PHF6, PHGDH, PICALM,
PIK3R4, PIMREG, PITX2, PKM, PKN2, PKP3, PLA2G4A, PLEC, PLEKHH1, PLK1, PLOD2, PLRG1, PML, PNN, POGZ, POLD1, POLE, POLG, POLR1C, POLR2A, POLR2E, POLR3A, POLR3D, POLR3E, POP4,
PPA2, PPFIA1, PPIH, PPIP5K2, PPM1D, PPP1CA, PPP2R1A, PPP2R1B, PPP2R3B, PRCC, PREX2, PRG4, PRKAG1, PRKAR1B, PRKDC, PRP4K, PRPF19, PRPF3, PRPF40A, PRPF6, PRPF8, PRR11, PRRC2A, PSMA3, PSMC1,
PSMC2, PSMC3, PSMC4, PSMC5, PSMC6, PSMD1, PSMD11, PSMD12, PSMD13, PSMD2, PSMD3, PSTPIP2, PTBP1, PTBP2, PTBP3, PUF60, PUM1, PUM2, PURA, PWP1, QPCTL, RAB11FIP5, RACGAP1, RAD18, RAD21,
RAD50, RAE1, RAG1, RALGAPA1, RALY, RANBP2, RANGAP1, RAVER1, RB1, RB1CC1, RBBP4, RBBP5, RBBP7, RBFA, RBFOX2, RBM10, RBM14, RBM15, RBM17, RBM39, RBM4, RBM45, RBM7, RBMS1, RBMX,
RCOR1, RFC2, RFC3, RFC4, RFC5, RFX1, RFX5, RFX7, RIF1, RIMS2, RING1, RIOK1, RNF130, RNF17, RNF2, RNF32-DT, RNPC3, ROCK2, RPL12, RPL13, RPL19, RPL22, RPL23A, RPL24, RPL26L1,
RPL3, RPL31, RPL36, RPL4, RPL7A, RPL8, RPLP0, RPP30, RPRD2, RPS13, RPS14, RPS16, RPS18, RPS19, RPS2, RPS21, RPS25, RPS27L, RPS3, RPS6KA4, RPS6KB2, RRM1, RRP1B, RRP36, RTCB,
RUNX1, RUNX2, RUVBL1, RUVBL2, RXRB, SACK1D, SACK1H, SACS, SAMD9L, SART1, SBNO2, SCAF8, SCN3A, SCRIB, SCYL2, SDF4, SDHA, SEC11C, SEC23A, SEC23B, SEC24C, SEC31B, SEH1L, SENP3, SEPTIN7,
SEPTIN9, SERPINH1, SETX, SF3A1, SF3A2, SF3A3, SF3B1, SF3B2, SF3B3, SF3B4, SFI1, SFPQ, SGO2, SH3RF1, SHANK2, SHC1, SHE, SHOC2, SHROOM3, SIN3A, SIPA1L3, SLC25A10, SMARCA2, SMARCA5, SMARCAD1,
SMARCB1, SMARCC1, SMARCC2, SMARCD1, SMARCE1, SMC1A, SMC2, SMC3, SMC4, SMC6, SMCHD1, SMN2, SMTN, SMYD4, SNAPC4, SND1, SNRNP200, SNRNP40, SNRNP48, SNRNP70, SNRPA, SNRPA1, SNRPB2, SNRPD1, SNRPD2,
SNRPD3, SNRPE, SNRPF, SNUPN, SNW1, SNX12, SNX19, SNX2, SPATA31H1, SPEN, SPTAN1, SPTBN1, SQOR, SQSTM1, SREK1, SRP19, SRP54, SRP68, SRP72, SRRM1, SRRM2, SRSF1, SRSF11, SRSF2, SRSF3,
SRSF4, SRSF5, SRSF6, SRSF7, SSUH2, ST6GALNAC6, STAB1, STAG1, STAG2, STAT3, STIP1, STK24, SUCLG1, SUCLG2, SUGP2, SUGT1, SUMO1, SUPT16H, SUPV3L1, SYMPK, SYNCRIP, SYNE1, TAF12, TAF15, TAF2,
TAF5L, TAF9, TANC2, TAOK1, TARDBP, TBL1XR1, TBL2, TCF20, TCP1, TDG, TENM2, TENT4A, TEX15, TEX2, THAP1, THOC1, THOC2, THRAP3, TIAL1, TLN1, TLN2, TMEM131L, TMEM33, TMOD3, TMPO,
TMPRSS11A, TMTC2, TNFAIP2, TNFRSF18, TNPO1, TNR, TNS2, TOX4, TP53, TPH1, TPP1, TPR, TPX2, TRABD2A, TRAK1, TRAP1, TRIM21, TRIM28, TRIM33, TRIP12, TRIP13, TRMT1L, TRPM1, TRRAP, TRUB1,
TSG101, TTK, TUBA1C, TUBA3E, TUBA4A, TUBB, TUBB1, TUBB3, TUBB4B, TUBB6, TUBG1, TUBGCP2, TUBGCP3, TUBGCP4, TUFM, TWF1, TXN, U2AF1, U2AF2, U2SURP, UBA1, UBA5, UBA52, UBC, UBE2M,
UBE2N, UBE2Q1, UBE2S, UBL4A, UBN1, UBTF, UCHL5, UMPS, UNC45A, UPF1, UPF2, UQCRFS1, USO1, USP10, USP24, USP36, USP39, USP48, VASP, VIM, VIPAS39, VPS33A, VPS33B, VPS36, VPS51,
VRK1, WAPL, WDFY3, WDR18, WDR33, WDR5, WIPF1, WIZ, WRNIP1, XIRP1, XKRX, XPC, XPO5, XPO6, XRCC5, XRCC6, XRN2, XYLT1, YAF2, YBX3, YEATS4, YLPM1, YTHDC2, YWHAE, YWHAH,
YY1, ZBTB18, ZBTB40, ZBTB7C, ZC3H18, ZC3H7B, ZC3HC1, ZFHX3, ZMAT5, ZNF106, ZNF326, ZNF354B, ZNF541, ZNF586, ZNF638, ZNF703, ZNF740, ZZEF1
